Organism: Homo sapiens
Source: Harmonizome dataset GWASdb SNP-Phenotype Associations
Set type: phenotype
Association: gene-phenotype associations by manual GWAS curation
Measurement: genetic association by data aggregation from genome-wide association and other genetic association studies

Genes (18):
- AK4 (adenylate kinase 4)
- ZC3H3 (zinc finger CCCH-type containing 3)
- YEATS4 (YEATS domain containing 4)
- ARHGEF28 (Rho guanine nucleotide exchange factor 28)
- EFEMP1 (EGF-like fibulin extracellular matrix protein 1)
- PLXNA4 (plexin A4)
- FAM228A (family with sequence similarity 228 member A)
- CHRM3 (cholinergic receptor muscarinic 3)
- DLC1 (DLC1 Rho GTPase activating protein)
- PCMTD1 (protein-L-isoaspartate (D-aspartate) O-methyltransferase domain containing 1)
- PAPPA2 (pappalysin 2)
- SMIM23 (small integral membrane protein 23)
- DNAI3 (dynein axonemal intermediate chain 3)
- FGF14 (fibroblast growth factor 14)
- MGLL (monoglyceride lipase)
- FBXO15 (F-box protein 15)
- RSAD2 (radical S-adenosyl methionine domain containing 2)
- NAALADL2 (N-acetylated alpha-linked acidic dipeptidase like 2)

Set: pulmonary embolism
An artery disease characterized by a blockage of the main artery of the lung or one of its branches by a substance that has travelled from elsewhere in the body, e.g. a blood clot. (Human Disease Ontology, DOID_9477)
Link: http://jjwanglab.org/gwasdb/gwasdb2/gwasdb2/go_trait/HP:0002204
